Compounds and their targets, Probes & Drugs
Organism: Homo sapiens

Ac-Phe-Phe-NH2: TACR1 (biochemical pActivity 7.73)
RP-67580: TACR1 (biochemical pActivity 7.76)
CGP-49823: TACR1 (biochemical pActivity 7.92); TACR2 (biochemical pActivity 5.55); TACR3 (biochemical pActivity 5.58)
H-Ala-Pro-Phe-Phe-NH2: TACR1 (biochemical pActivity 7.94)
H-Pro-Phe-Phe-NH2: TACR1 (biochemical pActivity 7.96)
H-Leu-Phe-NH2: TACR1 (biochemical pActivity 7.99)
H-Tyr-Ala-Phe-Phe-NH2: TACR1 (biochemical pActivity 7.99)
H-Tyr-Pro-Ala-Phe-NH2: TACR1 (biochemical pActivity 8.03); OPRM1 (biochemical pActivity 5.42; cellular pActivity 6.65)
PD241861: TACR1 (biochemical pActivity 8.25)
MDL 105212A: TACR1 (biochemical pActivity 8.29; cellular pActivity 8.21); TACR2 (biochemical pActivity 7.88; cellular pActivity 7.73); TACR3 (biochemical pActivity 7.27)
CP-96345: TACR1 (biochemical pActivity 8.53)
Substance P (1-7): TACR1 (biochemical pActivity 8.8)
H-Phe-Phe-NH2: TACR1 (biochemical pActivity 8.82); SLC15A1 (cellular pActivity 4.31)
FK-888: TACR1 (biochemical pActivity 8.83); TACR2 (biochemical pActivity 5.82); TACR3 (biochemical pActivity 5.25)
PD129122: TACR1 (biochemical pActivity 8.85); TACR2 (cellular pActivity 8.26)
L-736281: TACR1 (biochemical pActivity 8.89; cellular pActivity 8.94)
UK 224671: TACR1 (biochemical pActivity 8.9)
CI-1021: TACR1 (biochemical pActivity 8.98; cellular pActivity 9.26)
TELMAPITANT: TACR1 (biochemical pActivity 9.11)
PD073300: TACR1 (biochemical pActivity 9.14)
PD129117: TACR1 (biochemical pActivity 9.3); TACR2 (cellular pActivity 7.62)
PD183158: TACR1 (biochemical pActivity 9.47; cellular pActivity 8.85)
CP-100263: TACR1 (biochemical pActivity 9.7)
PD128407: TACR1 (biochemical pActivity 9.7; cellular pActivity 9.54)
NK1 receptor antagonist 2: TACR1 (cellular pActivity 10.19)
ZD-7944: TACR1 (cellular pActivity 5.79); TACR3 (cellular pActivity 5.04); TACR2 (cellular pActivity 9.04)
PD183159: TACR1 (cellular pActivity 6.96)
TAK-637: TACR1 (cellular pActivity 7.27)
PD243019: TACR1 (cellular pActivity 7.5)
PD243777: TACR1 (cellular pActivity 7.66)
PD183953: TACR1 (cellular pActivity 7.68)
PD243761: TACR1 (cellular pActivity 7.77)
PD183161: TACR1 (cellular pActivity 8.23)
PD187990: TACR1 (cellular pActivity 8.34)
PD183955: TACR1 (cellular pActivity 8.39)
L-732,138: TACR1 (cellular pActivity 8.8)
PD183951: TACR1 (cellular pActivity 9.14)
PD128909: TACR1 (cellular pActivity 9.18)
R-1500: TACR1 (cellular pActivity 9.36)
(R)-GW679769: TACR1 (cellular pActivity 9.36)
